GO term: stereocilium shaft
Species: Gallus gallus
Database: Gene Ontology annotations
Description: The shaft comprises the majority of the length of the stereocilium. This region is notable for the extreme stability of actin filaments, which are highly crosslinked into a parallel bundle.
Identifier: GO:0120043
Parent terms: is a cellular anatomical structure; part of stereocilium
Aspect: cellular component
Evidence codes: IBA biological aspect of ancestor; IEA electronic annotation

Genes annotated directly (2):
- A0A8V0YX67: is active in, IBA | located in, IEA
- FCHSD2 (FCH and double SH3 domains 2): located in, IEA
